GO term: vasopressin receptor activity
Species: Bos taurus
Database: Gene Ontology annotations
Description: Combining with vasopressin to initiate a change in cell activity.
Identifier: GO:0005000
Parent terms: is a G protein-coupled peptide receptor activity
Aspect: molecular function
Evidence codes: IBA biological aspect of ancestor; IEA electronic annotation; ISS sequence or structural similarity

Genes annotated directly (6):
- AVPR1A (arginine vasopressin receptor 1A): enables, IEA; IBA
- AVPR1B (arginine vasopressin receptor 1B): enables, IEA; IBA
- AVPR2 (arginine vasopressin receptor 2): enables, IEA; ISS; IBA
- INPP5K (inositol polyphosphate-5-phosphatase K): enables, IEA
- NPSR1 (neuropeptide S receptor 1): enables, IEA
- OXTR (oxytocin receptor): enables, IEA; IBA
